Organism: Macaca mulatta
Source: Gene Ontology annotations
Aspect: biological process
Evidence codes: IBA biological aspect of ancestor; IEA electronic annotation

Genes annotated directly (3):
- NIPBL (NIPBL cohesin loading factor): involved in, IBA
- MTHFD1L (methylenetetrahydrofolate dehydrogenase (NADP+ dependent) 1 like): involved in, IEA
- LHX1 (LIM homeobox 1): involved in, IEA

GO term: embryonic viscerocranium morphogenesis
The process in which the anatomical structures of the viscerocranium are generated and organized during the embryonic phase. The viscerocranium is the part of the skull comprising the facial bones.
Identifier: GO:0048703
Synonyms: embryonic pharyngeal skeleton morphogenesis
Parent terms: is a embryonic morphogenesis; part of embryonic cranial skeleton morphogenesis
